Relations of Homo sapiens PDXK in MSigDB transcription factor motif sets, through Pathway Commons

PDXK has its expression controlled by AR; PITX2.